Organism: Caenorhabditis elegans
Source: Alliance of Genome Resources disease annotations
Evidence codes: IEA electronic annotation

Associated genes (1):
- sta-1 (Signal transducer and activator of transcription 1): implicated via orthology, IEA based on STAT4 (Hsa)

Disease: genital herpes
A herpes simplex that results in infection located in genital system, or located in rectum, has material basis in Human herpesvirus 1 (Simplexvirus humanalpha1) or 2 (Simplexvirus humanalpha2), which is transmitted by sexual contact. The infection has symptom sores, has symptom fever, and has symptom swollen glands.
Identifier: DOID:8704
Synonyms: genital herpes simplex; herpes genitalia; herpes genitalis; Herpes Simplex Virus Genital Infection; venereal herpes; virus-genital herpes
Parent terms: is a herpes simplex; is a Viral Sexually Transmitted Diseases
